Transcription factor: ATF4 (activating transcription factor 4)
Species: Homo sapiens
Database: ChEA3, Enrichr query co-occurrence library
Content: the 300 genes that most often appear with the factor in gene lists submitted for enrichment analysis

Co-occurring genes (299):
DDIT4, CEBPB, BHLHE40, EIF1, EGR1, MRPS12, ACTB, HSPA5, HSPA8, FOS, JUN, FTH1, UBC, MRPS7, HSP90AA1, EPRS1, MTHFD2, ASNS, CDKN1A, HSP90AB1, NCOA3, LDHA, GAPDH, DDR2, MYC,
ACTG1, SLC3A2, JUND, ATF3, HERPUD1, GARS1, RPL3, EEF2, DDIT3, DUSP12, XBP1P1, JUNB, PPP1R15A, SLC38A1, ALDOA, HSPD1, KLF6, PRNP, TXNIP, SLC38A2, NFKBIA, SLC25A21, PSAT1, EEF1A1, ITM2C,
SQSTM1, B2M, NPM1, CFL1, TUBB2A, RPLP0, TUBA1B, HSP90B1, VIM, SLC7A5, TUBA1A, AARS1, LGALS1, GADD45A, RPS3, S100A10, BTG1, RPL13A, RPS2, RPL12, MT2A, ENO1, TRIB3, PHGDH, PABPC1,
RPS25, RPS5, VEGFA, TPI1, ANXA2, TPT1, PFN1, PTMA, MTCH1, RPS11, IER3, RPL19, H2AZ1, DUSP6, YWHAZ, RAN, PRDX1, HSPE1, NUCLEOLIN, RPS6, PKM, MCL1, RPS24, HSPA9, RPL8,
IER2, RACK1, CSTB, SGK1, CALR, IFRD1, TUBB4B, EEF1B2, EIF4A2, RPL4, RPS19, HOOK2, RPL10A, ERRFI1, TRAF3, RPS8, EIF4EBP1, RPL18, GADD45B, RPS9, CTDSP2, HSPB1, RPL7A, EIF4A1, RPL23,
H3-3B, YBX1, NARS1, RPS20, ZFP36L1, TUBA1C, RPSA, HMOX1, ATP5F1B, DDX5, KLF4, GPX1, NUPR1, RPL35, IFITM3, MAT2A, TFRC, HNRNPA2B1, EIF5, RPLP1, PGK1, GPX4, P4HB, ZFP36, RPL9,
TMSB10, PARK7, HIF1A, RPL27, EIF5A, ID2, TAGLN2, CD63, RPL11, DYNLL1, NFIL3, MRPL13, SLC25A5, RPS15, SRSF2, RPS14, RPS10, CCND1, GDF15, PPIA, RPS13, ID1, RPS15A, RPS26, COX4I1,
RPS29, CHAC1, HINT1, S100A6, NDRG1, RPS27A, RPL5, RPS18, ID3, RPL6, DNAJA1, RPS21, TSC22D3, RPS16, HNRNPAB, ANXA1, RTN4, ARF4, SLC25A3, GNAS, SOD1, EEF1G, PHLDA1, NACA, PCBP1,
SET, HSPH1, RSL24D1, ATP5F1A, S100A9, RPL31, RHOB, ARPC2, PSMA7, PTGES3, EIF2S2, RPLP2, RPL26, UBB, LGALS3, MAFF, MYL6, DDOST, HMGB2, SARS2, YARS1, MARCKSL1, FTL, OAZ1, CCN2,
DDX21, RGS2, ANXA5, RPS23, RPL37A, TSPO, RPL14, RPL28, CLIC1, LMNA, PPA1, RPL38, STAT3, RPL32, BRD2, POLR1G, ADM, SLC20A1, PCNA, INSIG1, CTSB, SDC4, RPL36, PGAM4, FAU,
CNBP, SLC1A5, NAP1L1, H1-2, BTG2, SPARC, CCN1, RHOA, CLIC4, MANF, IRF1, MYL12A, RPL22, DSTN, TRIB1, TNFRSF12A, RPL7, IARS1, SHMT2, RPL41, CIRBP, RPL27A, VSIG2, ITM2B, TSC22D1,
SERBP1, GNPDA1, CALM2, CKB, DNPEP, YBX3, LITAF, S100A11, TXNRD1, MKNK2, LONP1, SLC2A1, FOSL2, RPL15, EIF4G2, RMRP, GRN, HMGCS1, HNRNPU, RPS17, IFITM2, DNAJB1, PPIB, BTN3A3
